# combined oxidative phosphorylation defect type 29

Organism: Homo sapiens
Source: GenCC gene-disease validity submissions

Genes (1):
- TXN2 (thioredoxin 2): supportive (autosomal recessive, Orphanet) PMID:26626369

Identifier: MONDO:0033187
